Compounds and their targets, Probes & Drugs
Organism: Homo sapiens

PF-06446846: KCNH2 (biochemical pActivity 4.9); PCSK9 (biochemical pActivity 6.1; cellular pActivity 6.2)
PD190428: KCNH2 (biochemical pActivity 4.9); SCN5A (biochemical pActivity 5.3); SCN9A (biochemical pActivity 7.2; cellular pActivity 7.2)
PD190444: KCNH2 (biochemical pActivity 4.9); SCN5A (biochemical pActivity 5.6); SCN9A (biochemical pActivity 7.6; cellular pActivity 7.6)
MRS5698: KCNH2 (biochemical pActivity 4.91); ADORA3 (agonist; biochemical pActivity 8.5; cellular pActivity 8.46)
PD085230: KCNH2 (biochemical pActivity 4.91); HDAC3 (cellular pActivity 5.29); HDAC1 (cellular pActivity 8.1)
PD242027: KCNH2 (biochemical pActivity 4.91); HRH3 (biochemical pActivity 7.64)
dolasetron: KCNH2 (biochemical pActivity 4.92)
AROXYBUTYNIN: KCNH2 (biochemical pActivity 4.92)
CHEMBL1078231: KCNH2 (biochemical pActivity 4.92); CCR5 (cellular pActivity 8.0)
PD168924: KCNH2 (biochemical pActivity 4.92); FGFR4 (covalent; biochemical pActivity 8.51; cellular pActivity 8.51)
Nrf2-Activator-12G: KCNH2 (biochemical pActivity 4.92); NFE2L2 (cellular pActivity 6.28)
PD128717: KCNH2 (biochemical pActivity 4.92); PTPN11 (biochemical pActivity 8.0; cellular pActivity 7.89)
MDL-74156: KCNH2 (biochemical pActivity 4.92; cellular pActivity 5.23)
GlyT1 inhibitor 51b: KCNH2 (biochemical pActivity 4.94); SLC6A9 (inhibitor; biochemical pActivity 7.74; cellular pActivity 7.75)
PD085349: KCNH2 (biochemical pActivity 4.95); CCR2 (cellular pActivity 7.14)
PD189319: KCNH2 (biochemical pActivity 4.96)
NCT-506: KCNH2 (biochemical pActivity 4.96); ALDH1A1 (biochemical pActivity 7.88; cellular pActivity 6.06)
PD084500: KCNH2 (biochemical pActivity 4.96); CCR5 (cellular pActivity 8.92)
PD085034: KCNH2 (biochemical pActivity 4.96); CDK2 (biochemical pActivity 8.7)
PD168928: KCNH2 (biochemical pActivity 4.96); FGFR4 (covalent; biochemical pActivity 8.7; cellular pActivity 8.7)
PD085899: KCNH2 (biochemical pActivity 4.96); HTR1A (biochemical pActivity 5.06); HRH3 (cellular pActivity 8.51)
TEMANOGREL: KCNH2 (biochemical pActivity 4.96); HTR2A (inverse agonist; cellular pActivity 8.3; drug target)
PD189351: KCNH2 (biochemical pActivity 4.96); SCN5A (biochemical pActivity 5.15)
PD089394: KCNH2 (biochemical pActivity 4.98); SLC6A2 (cellular pActivity 7.24); SLC6A4 (cellular pActivity 7.72)
UCT943: KCNH2 (biochemical pActivity 5.0)
BM635: KCNH2 (biochemical pActivity 5.0)
Oxyphenisatin: KCNH2 (biochemical pActivity 5.0); CHRM2 (biochemical pActivity 4.93); ADORA3 (biochemical pActivity 5.3)
PD189817: KCNH2 (biochemical pActivity 5.0); EPHX2 (biochemical pActivity 7.85; cellular pActivity 7.52)
GPR40ant39: KCNH2 (biochemical pActivity 5.0); FFAR1 (antagonist; biochemical pActivity 6.8; cellular pActivity 6.8)
PD168923: KCNH2 (biochemical pActivity 5.0); FGFR4 (covalent; biochemical pActivity 8.47; cellular pActivity 8.47)
CHEMBL2086690: KCNH2 (biochemical pActivity 5.0); GPR119 (biochemical pActivity 7.25; cellular pActivity 8.31)
AVE-0118: KCNH2 (biochemical pActivity 5.0); KCNK3 (cellular pActivity 6.22)
ADS-103253: KCNH2 (biochemical pActivity 5.0); MCHR1 (biochemical pActivity 6.92); HTR2B (biochemical pActivity 5.72)
PF-05214030: KCNH2 (biochemical pActivity 5.01); TRPM8 (biochemical pActivity 5.02); TRPV4 (biochemical pActivity 8.4; cellular pActivity 7.86)
PD082895: KCNH2 (biochemical pActivity 5.02); CCR5 (cellular pActivity 9.15)
PD136809: KCNH2 (biochemical pActivity 5.04); IGF1R (biochemical pActivity 6.09); EGFR (covalent; biochemical pActivity 7.17; cellular pActivity 7.18)
PD190271: KCNH2 (biochemical pActivity 5.05)
PD168932: KCNH2 (biochemical pActivity 5.07); FGFR4 (covalent; biochemical pActivity 8.8; cellular pActivity 8.8)
TTA-P2: KCNH2 (biochemical pActivity 5.08)
PD085331: KCNH2 (biochemical pActivity 5.08); CCR2 (cellular pActivity 7.77)
